# Subepithelial corneal opacities

Organism: Homo sapiens
Source: Human Phenotype Ontology gene annotations

Genes with this phenotype in their diseases (3):
- COL17A1 (collagen type XVII alpha 1 chain): Epithelial recurrent erosion dystrophy (ORPHA:293381, very frequent)
- TACSTD2 (tumor associated calcium signal transducer 2): Gelatinous drop-like corneal dystrophy (ORPHA:98957, frequent)
- TGFBI (transforming growth factor beta induced): Thiel-Behnke corneal dystrophy (ORPHA:98960, very frequent); Granular corneal dystrophy type I (ORPHA:98962, occasional); Granular corneal dystrophy type II (ORPHA:98963, frequent); 1 more

Identifier: HP:0008039
Parent terms: is a Opacification of the corneal epithelium
